Organism: Candida parapsilosis CDC317
Source: Gene Ontology annotations
Aspect: molecular function
Evidence codes: IDA direct assay; IEA electronic annotation

Genes annotated directly (2):
- MPH1 (3'-5' DNA helicase): enables, IEA
- GCF1 (Gcf1p): enables, IDA PMID:26647378

GO term: four-way junction DNA binding
Binding to a DNA segment containing four-way junctions, also known as Holliday junctions, a structure where two DNA double strands are held together by reciprocal exchange of two of the four strands, one strand each from the two original helices.
Identifier: GO:0000400
Synonyms: Holliday junction binding
Parent terms: is a DNA secondary structure binding
